Relations of Homo sapiens SERPINB11 in MSigDB transcription factor motif sets, through Pathway Commons

SERPINB11 has its expression controlled by VSX1.